Organism: Saccharomyces cerevisiae S288C
Source: Saccharomyces Genome Database phenotype annotations

Genes whose perturbation gives this phenotype (1):
- SLK19 (Slk19p): null, classical genetics PMID:11342098

Phenotype: resistance to chemicals: decreased (zaragozic acid A)
Parent terms: is a resistance to chemicals: decreased
